Compound: ML021 Analog
Species: Homo sapiens
Database: Probes & Drugs

Targets (4):
- RAB9A (RAB9A, member RAS oncogene family): biochemical pActivity 5.6
- KMT2A (lysine methyltransferase 2A): biochemical pActivity 4.4
- NPC1 (NPC intracellular cholesterol transporter 1): biochemical pActivity 5.5
- MEN1 (menin 1): biochemical pActivity 4.4
